diphosphate metabolic process (GO:0071344)
Mus musculus, miEAA, GO Annotations indirect mature

microRNAs (14):
- mmu-miR-27a-3p
- mmu-miR-5101
- mmu-miR-1971
- mmu-miR-1981-5p
- mmu-miR-223-3p
- mmu-miR-24-3p
- mmu-miR-340-5p
- mmu-miR-690
- mmu-miR-155-5p
- mmu-miR-145a-5p
- mmu-miR-495-3p
- mmu-miR-590-3p
- mmu-miR-214-3p
- mmu-miR-1192
